Organism: Sus scrofa
Source: Gene Ontology annotations
Aspect: biological process
Evidence codes: IEA electronic annotation

Genes annotated directly (3):
- DDR2 (discoidin domain receptor tyrosine kinase 2): involved in, IEA
- GPNMB (glycoprotein nmb): involved in, IEA
- HAND2 (heart and neural crest derivatives expressed 2): involved in, IEA

Further genes annotated to more specific terms (26):
- ABI3BP (ABI family member 3 binding protein)
- BCR (BCR activator of RhoGEF and GTPase)
- CARTPT (CART prepropeptide)
- DCSTAMP (dendrocyte expressed seven transmembrane protein)
- DUSP18 (dual specificity phosphatase 18)
- GATA4 (GATA binding protein 4)
- GPR137B (G protein-coupled receptor 137B)
- GREM1 (gremlin 1, DAN family BMP antagonist)
- HRG (histidine rich glycoprotein)
- INPP5D (inositol polyphosphate-5-phosphatase D)
- ITGB1 (integrin subunit beta 1)
- LEP (leptin)
- LEPR (leptin receptor)
- MC4R (melanocortin 4 receptor)
- MDK (midkine)
- PDK4 (pyruvate dehydrogenase kinase 4)
- PLEKHM1 (pleckstrin homology and RUN domain containing M1)
- RUFY4 (RUN and FYVE domain containing 4)
- S1PR1 (sphingosine-1-phosphate receptor 1)
- SFRP1 (secreted frizzled related protein 1)
- SIGLEC15 (sialic acid binding Ig like lectin 15)
- SUCO (SUN domain containing ossification factor)
- SYK (spleen associated tyrosine kinase)
- TNFRSF11A (TNF receptor superfamily member 11a)
- TNFSF11 (TNF superfamily member 11)
- UBASH3B (ubiquitin associated and SH3 domain containing B)

GO term: regulation of tissue remodeling
Any process that modulates the frequency, rate, or extent of tissue remodeling.
Identifier: GO:0034103
Synonyms: regulation of tissue remodelling
Parent terms: is a regulation of multicellular organismal process
Regulates: regulates tissue remodeling
Child terms with annotated genes: negative regulation of tissue remodeling (10); positive regulation of tissue remodeling (1); regulation of bone remodeling (22); regulation of blood vessel remodeling (2); regulation of connective tissue replacement (2)
